# calmodulin binding

Organism: Saccharomyces cerevisiae S288C
Source: Gene Ontology annotations
Aspect: molecular function
Evidence codes: IBA biological aspect of ancestor; IDA direct assay; IMP mutant phenotype; IPI physical interaction; NAS non-traceable author statement

Binding to calmodulin, a calcium-binding protein with many roles, both in the calcium-bound and calcium-free states.

Genes annotated directly (10):
- MYO2 (myosin 2): enables, IDA PMID:8294515
- RVS167 (amphiphysin): enables, IDA PMID:27093085; IMP PMID:27093085
- SSB1 (Hsp70 family ATPase SSB1): enables, IDA PMID:17146552
- ARC35 (Arc35p): enables, IPI with CMD1 (has input CMD1) PMID:10749918
- IQG1 (Iqg1p): enables, IPI with CMD1 (has input CMD1) PMID:9950677; IBA
- VTC3 (vacuolar transporter chaperone): enables, IDA PMID:17079729
- VTC4 (Vtc4p): enables, IDA PMID:17079729
- HOG1 (mitogen-activated protein kinase HOG1): enables, IPI with CMD1 (part of cellular hyperosmotic response; has input CMD1) PMID:27421986
- SPC110 (Spc110p): enables, IDA (has input CMD1) PMID:8247006; IDA (has input CMD1) PMID:8886974
- VTC2 (vacuolar transporter chaperone): enables, IDA PMID:17079729

Genes annotated directly: enables, IBA (4):
- CMP2 (calcineurin catalytic subunit A)
- CNA1 (calcineurin catalytic subunit A)
- TDA1 (protein kinase TDA1)
- NNK1 (protein kinase NNK1)

Complexes and other annotated entities (4):
- Calcineurin complex variant 1: enables, NAS PMID:29735720
- Calcineurin complex variant 2: enables, NAS PMID:29735720
- Vacuolar transporter chaperone complex, VTC2 variant: enables, NAS PMID:17079729
- Vacuolar transporter chaperone complex, VTC3 variant: enables, NAS PMID:17079729

Identifier: GO:0005516
Parent terms: is a protein binding
